Organism: Homo sapiens
Source: Harmonizome dataset GeneSigDB Published Gene Signatures
Set type: PubMedID
Association: gene-PubMedID associations by PubMedID of publication reporting gene signature
Measurement: association by data aggregation

Genes (14):
- CSK (C-terminal Src kinase)
- CST6 (cystatin E/M)
- EHD1 (EH domain containing 1)
- EPCAM (epithelial cell adhesion molecule)
- FOXN3 (forkhead box N3)
- JUNB (JunB proto-oncogene, AP-1 transcription factor subunit)
- LMO4 (LIM domain only 4)
- MAPKAPK3 (MAPK activated protein kinase 3)
- MATK (megakaryocyte-associated tyrosine kinase)
- PDE4D (phosphodiesterase 4D)
- PRKG2 (protein kinase cGMP-dependent 2)
- RAF1 (Raf-1 proto-oncogene, serine/threonine kinase)
- RXRB (retinoid X receptor beta)
- WNT2B (Wnt family member 2B)

Gene list: 11678601-Table4
Study: PMID:11678601
Link: http://genesigdb.org/genesigdb/signaturedetail.jsp?signatureId=11678601-Table4
